Gene list: GOBP_MITOCHONDRIAL_TRANSLATIONAL_ELONGATION
Species: Mus musculus
Database: MSigDB 2026.2.Mm, GO biological process
Description: mitochondrial translational elongation
Exact source: GO:0070125

Members (7):
Gfm1 Mrpl44 Mrpl58 Mtres1 Mtrfr Tsfm Tufm
